Organism: Macaca mulatta
Source: Gene Ontology annotations
Aspect: biological process
Evidence codes: IEA electronic annotation

Genes annotated directly (1):
- NAA10 (N-alpha-acetyltransferase 10, NatA catalytic subunit): involved in, IEA

GO term: negative regulation of maintenance of mitotic sister chromatid cohesion, centromeric
Any process that stops, prevents or reduces the frequency, rate or extent of maintenance of mitotic sister chromatid cohesion in the centromeric region.
Identifier: GO:2000719
Synonyms: negative regulation of maintenance of centromeric mitotic sister chromatin cohesion; negative regulation of maintenance of mitotic sister chromatin cohesion at centromere; negative regulation of maintenance of sister chromatin cohesion at centromere at mitosis
Parent terms: is a negative regulation of maintenance of mitotic sister chromatid cohesion; is a regulation of maintenance of mitotic sister chromatid cohesion, centromeric
Regulates: negatively regulates maintenance of mitotic sister chromatid cohesion, centromeric
